microRNA set: GUUUUGU
Species: Arabidopsis thaliana
Database: miEAA, miRBase Seed family mature

microRNAs (1):
- ath-miR403-5p
